Set: PAX7
Species: Homo sapiens
Database: Harmonizome dataset MSigDB Cancer Gene Co-expression Modules
Description: paired box 7. This gene is a member of the paired box (PAX) family of transcription factors. Members of this gene family typically contain a paired box domain, an octapeptide, and a paired-type homeodomain. These genes play critical roles during fetal development and cancer growth. The specific function of the paired box 7 gene is unknown but speculated to involve tumor suppression since fusion of this gene with a forkhead domain family member has been associated with alveolar rhabdomyosarcoma. Three transcript variants encoding different isoforms have been found for this gene. [provided by RefSeq, Sep 2008] (NCBI Entrez Gene Database, 5081)
Link: http://www.broadinstitute.org/gsea/msigdb/cards/MORF_PAX7
Set type: co-expressed gene
Association: gene-gene associations by co-expression of genes across collections of microarray samples
Measurement: gene expression by microarray or RNA-seq

Genes (267):
RAC3, NR2F1, WT1-AS, PIGR, BARX2, MAGEA9, SLC2A1, RXRG, ABCA1, ERC1, BMP10, GABRB2, FGF18, AQP7, ZSCAN26, TBX5, SLC22A6, FLT1, ZNF202, NEB, GRIK5, STAC, CAMK2G, EDIL3, DGCR5,
STK17A, TMEM26, SLC15A1, SCAPER, JADE3, SIX6, ELL2, SYT5, NTNG2, SLC17A3, DNAJC16, ELAVL2, PTPRS, EPHB2, SLC17A7, CDH4, RALYL, KAZN, ATF2, HCRTR2, ARFGEF2, CTRL, KRR1, NPFF, MLLT10,
ZNF132, RUNX2, DAPK2, SIX3, PHLDB1, BNIP1, SLC13A2, NRTN, WBP4, ESR1, EGR1, CMKLR2, SUPT3H, THRA, CBLN1, ARL3, STARD5, SULT4A1, HABP4, PAX6, CCIN, DEPDC5, POLR2K, MYC, AOC4P,
FAM153B, FLJ16124, SYNJ2, CCR3, SLC30A3, HOXD4, VKORC1, SPAG11B, ROR2, COL19A1, ECM2, KANK2, IVL, KRT1, CD6, POLR1HASP, RUNX1, GPR18, ADAM20, CSRP3, RREB1, AMFR, RFC5, LECT2, HMHB1,
SLC46A3, BRD4, NR1I2, CAMK4, ZNF133, CPB2, ITIH4, FGA, PPP2R5B, MINDY2, CBARP, CFH, CD3E, GMPR, SLC14A2, NR3C2, ATP6V0A2, ATP10B, FUT6, ATP2B2, PLEKHB1, POU6F1, ATP8B1, AKAP3, ZNF710,
SRPK3, GPR19, ENOX2, TRIO, MAP2K7, ATP8A2, IL3, ZBTB14, FNTB, CPZ, SLC4A3, GLE1, EXOC4, FIG4, TENM4, SEZ6L, SLC16A5, KLRC4, MC5R, TACC2, PSD, PVR, ERCC4, TBX19, COLGALT2,
PAX7, KRT33A, SIM2, UBE4B, MC2R, HAAO, MYOZ3, CRHR1, PPP1R12B, CEP135, SOAT2, AMMECR1, OR2B6, CNKSR1, NFIC, SCN7A, GNG4, LILRA4, HNF1A, ZNF157, DKFZP434C153, IPO9, MPZL1, NXPE3, NOAZFP,
MYO9B, RPS6KB2, TNFRSF25, S100A5, KRT2, POU6F2, PLXNA3, TBC1D22A, SDC3, IL4, NPAS2, ENTPD1, HTR1E, MSL3, PAX9, GNPAT, RAD51D, CYP11A1, NCKIPSD, TNK1, CYP2D6, BCL2, LTBP4, BRCA1, P2RY10,
DDI2, AQP5, MYH2, KRT33B, COLQ, TSPYL1, GCM1, ETV3, LPGAT1, GJB5, MSH3, ABCC8, CEP162, COX6A2, GRIP2, ZNF500, ABO, MON2, CYP2E1, ABCB9, DPT, MSX1, MYT1, ANXA10, MDM2,
SERPINA4, CACNB1, DRC3, PDE6A, MAGI1, SLC18A1, ATXN3, ZNF592, CLOCK, FOSL1, FZD5, BCL2L11, CDC73, STXBP5L, C1orf216, PHF10, AFF2, NOS2, ADCYAP1, POFUT2, HTR1B, KAT8, SLC17A1, RPH3A, SFRP4,
ZBTB40, ADCY3, PAXIP1, HTR4, MID2, TBXT, HOXC11, MLN, PSG1, CADM4, RB1CC1, PDE4D, PART1, KCNA5, GPR15, TRIM24, KRT86
